# TG(18:3(6Z,9Z,12Z)/20:3n6/20:2n6)

Organism: Homo sapiens
Source: Harmonizome dataset HMDB Metabolites of Enzymes
Set type: metabolite
Association: protein-metabolite associations by manual literature curation
Measurement: association by literature curation

Genes (34):
- PNLIPRP2 (pancreatic lipase related protein 2 (gene/pseudogene))
- APOA1 (apolipoprotein A1)
- APOA5 (apolipoprotein A5)
- MGLL (monoglyceride lipase)
- MOGAT2 (monoacylglycerol O-acyltransferase 2)
- LIPE (lipase E, hormone sensitive type)
- MOGAT1 (monoacylglycerol O-acyltransferase 1)
- APOC3 (apolipoprotein C3)
- APOE (apolipoprotein E)
- CD36 (CD36 molecule (CD36 blood group))
- CES1 (carboxylesterase 1)
- LPL (lipoprotein lipase)
- PNLIP (pancreatic lipase)
- LIPA (lipase A, lysosomal acid type)
- P4HB (prolyl 4-hydroxylase subunit beta)
- CPT2 (carnitine palmitoyltransferase 2)
- CPT1B (carnitine palmitoyltransferase 1B)
- DGAT1 (diacylglycerol O-acyltransferase 1)
- CETP (cholesteryl ester transfer protein)
- CEL (carboxyl ester lipase)
- MTTP (microsomal triglyceride transfer protein)
- LIPC (lipase C, hepatic type)
- PLB1 (phospholipase B1)
- APOB (apolipoprotein B)
- DGAT2 (diacylglycerol O-acyltransferase 2)
- PNLIPRP1 (pancreatic lipase related protein 1)
- PNPLA4 (patatin like domain 4, phospholipase and triacylglycerol lipase)
- LIPG (lipase G, endothelial type)
- PNPLA3 (patatin like domain 3, 1-acylglycerol-3-phosphate O-acyltransferase)
- MOGAT3 (monoacylglycerol O-acyltransferase 3)
- APOA4 (apolipoprotein A4)
- CPT1A (carnitine palmitoyltransferase 1A)
- LIPF (lipase F, gastric type)
- SLC27A1 (solute carrier family 27 member 1)

Link: http://www.hmdb.ca/metabolites/HMDB53098
